Organism: Homo sapiens
Source: Gene Ontology annotations
Aspect: molecular function
Evidence codes: IDA direct assay; IEA electronic annotation; TAS traceable author statement

Genes annotated directly (3):
- HERC5: enables, IDA (part of ISG15-protein conjugation; occurs in cytoplasm; directly positively regulates protein tag activity) PMID:16407192; IDA (has input CGAS; part of positive regulation of cGAS/STING signaling pathway; part of antiviral innate immune response; occurs in cytosol) PMID:38421872; IDA (has input STING1; part of positive regulation of cGAS/STING signaling pathway; part of antiviral innate immune response) PMID:38652662; IDA (has input IFIH1; part of regulation of defense response to virus) PMID:40184173; 1 more
- HERC6: enables, IEA
- ARIH1: enables, TAS

GO term: ISG15 ligase activity
Catalysis of the transfer of a ISG15 to a substrate protein via the reaction X-ISG15 + S = X + S-ISG15, where X is either an E2 or E3 enzyme, the X-ISG15 linkage is a thioester bond, and the S-ISG15 linkage is an isopeptide bond between the C-terminal amino acid of ISG15 and the epsilon-amino group of lysine residues in the substrate.
Identifier: GO:0061662
Parent terms: is a ISG15 transferase activity; is a ubiquitin-like protein ligase activity
